# mRNA transcription

Organism: Homo sapiens
Source: Harmonizome dataset GO Biological Process Annotations 2023
Set type: biological process
Association: gene-biological process associations from curated gene annotations
Measurement: association by literature curation

The cellular synthesis of messenger RNA (mRNA) from a DNA template. (Gene Ontology, GO_0009299)

Genes (44):
FOXE3, NR1H2, NCBP3, TAF11, DDX5, THRB, TAF3, EREG, ANXA2, RARA, HIPK3, NCOA1, TP53, TAF4B, ZBTB1, HLTF, TAF7, RXRA, TBP, TAF8, TAF13, TAF5, TAF10, HSF1, C5AR1,
TAF2, NCBP2, TAF9, TAF4, RXRB, MED1, CYP27B1, CREB1, S100A10, TAF1, ATF4, TAF6, NCBP1, PPARG, SUPT6H, TAF12, NR1H3, TFCP2, NCOA2

Link: http://amigo.geneontology.org/amigo/term/GO_0009299
